Organism: Homo sapiens
Source: miEAA, GO Annotations indirect mature

microRNAs (2):
hsa-miR-26b-5p hsa-miR-335-5p

microRNA set: homogentisate 1,2-dioxygenase activity (GO:0004411)
